Organism: Homo sapiens
Source: Harmonizome dataset PFOCR Pathway Figure Associations 2023
Set type: pathway

Genes (7):
- PTEN (phosphatase and tensin homolog)
- MDM2 (MDM2 proto-oncogene)
- FAS (Fas cell surface death receptor)
- BID (BH3 interacting domain death agonist)
- BAD (BCL2 associated agonist of cell death)
- BAX (BCL2 associated X, apoptosis regulator)
- MYC (MYC proto-oncogene, bHLH transcription factor)

Set: PMC1774275__F5
Mitogenic signals are transduced by Ras which inhibits the retinoblastoma (Rb) protein allowing E2F and Myc to promote cell cycle progression (Pathway Figure Optical Character Recognition, )
Study: PMC1774275
Link: https://pfocr.wikipathways.org/figures/PMC1774275__F5.html
